# PMC7377830 F2

Organism: Homo sapiens
Source: Enrichr library PFOCR Pathways 2023
Set type: genes read from a pathway figure of a published paper
Resource: https://pfocr.wikipathways.org/

Genes (10):
MAPK3, MAP2K2, MAK, FOS, RAF1, MAP2K1, MAPK1, BRAF, NLK, RPS6KA1

Study: PMC7377830
